Organism: Homo sapiens
Source: Harmonizome dataset PANTHER Pathways
Set type: pathway
Association: protein-pathway associations from curated pathways
Measurement: association by literature curation

Genes (9):
ADCY2 ADCY7 ADRB2 PRKACA PRKACB PRKACG PRKAR2A PRKAR2B PRKX

Gene set: Beta2 adrenergic receptor signaling pathway
Link: http://www.pantherdb.org/pathway/pathDetail.do?clsAccession=P04378
